# darovasertib

Organism: Homo sapiens
Source: Probes & Drugs

Targets (9):
- PRKCG (protein kinase C gamma): biochemical pActivity 6.96
- PRKCE (protein kinase C epsilon): biochemical pActivity 8.54
- PRKCH (protein kinase C eta): biochemical pActivity 7.88
- PRKCB (protein kinase C beta): biochemical pActivity 7.21
- GSK3B (glycogen synthase kinase 3 beta): biochemical pActivity 5.51
- PRKCA (protein kinase C alpha): inhibitor; biochemical pActivity 8.72
- PRKCD (protein kinase C delta): biochemical pActivity 8.16
- JMJD7 (jumonji domain containing 7): biochemical pActivity 4.3
- PRKCQ (protein kinase C theta): inhibitor; biochemical pActivity 9.4
